Structure: CEPDR
Species: Caenorhabditis elegans
Database: WormBase anatomy annotations
Description: Cephalic neurons, contain dopamine
Identifier: WBbt:0004937
Parent terms: is a CEP; is a head neuron; is a embryonic cell; part of dorsal ganglion; part of cephalic sensillum dorsal right

Genes expressed here (51):
- ace-1 (Acetylcholinesterase 1): WBPaper00003620
- acr-16 (Acetylcholine receptor subunit alpha-type acr-16): uncertain, WBPaper00028761
- alr-1 (Homeobox ARX homolog alr-1): WBPaper00060123 | enriched, WBPaper00061340
- arrd-17 (Arrestin domain-containing protein 17): WBPaper00040739
- asic-1 (Degenerin-like protein asic-1): WBPaper00032385; WBPaper00064563
- atat-2 (Alpha-tubulin N-acetyltransferase 2): WBPaper00037771 | enriched, WBPaper00061340
- bas-1 (Aromatic-L-amino-acid decarboxylase): WBPaper00024422; WBPaper00060815 | enriched, WBPaper00061340
- cat-1 (Major facilitator superfamily (MFS) profile domain-containing protein): WBPaper00003348 | enriched, WBPaper00061340
- cat-2 (Biopterin-dependent aromatic amino acid hydroxylase family profile domain-containing protein;Tyrosine 3-monooxygenase): WBPaper00003844; WBPaper00006021 | enriched, WBPaper00061340
- cat-4 (GTP cyclohydrolase 1): WBPaper00046585
- ceh-10 (Homeobox protein ceh-10): WBPaper00002186
- ceh-40 (Homeobox protein ceh-40): WBPaper00042519
- ceh-43 (Homeobox domain-containing protein;Homeobox protein ceh-43): WBPaper00060123 | enriched, WBPaper00061340
- ceh-9 (Homeobox protein ceh-9): uncertain, WBPaper00060815
- che-2 (WD_REPEATS_REGION domain-containing protein): WBPaper00003761 | enriched, WBPaper00061340
- cle-1 (Collagen alpha-1(XVIII) chain;Endostatin domain-containing protein;Fibronectin type-III domain-containing protein): WBPaper00004615
- dat-1 (Sodium-dependent dopamine transporter): WBPaper00004653; WBPaper00026637; WBPaper00031346; 4 more | enriched, WBPaper00061340
- dop-2 (Dopamine receptor 2): WBPaper00006021
- efhc-1 (DM10 domain-containing protein): WBPaper00049670; WBPaper00056339 | enriched, WBPaper00061340
- egl-43 (Zinc finger protein egl-43): WBPaper00003422 | enriched, WBPaper00061340
- exc-7 (RRM domain-containing protein): WBPaper00058767 | enriched, WBPaper00061340
- fax-1 (Nuclear hormone receptor family member fax-1): WBPaper00003941
- flp-22 (SPSAKWMRF-amide 3): WBPaper00024197
- hlh-13 (Helix-loop-helix protein 13): WBPaper00045920; WBPaper00045923 | enriched, WBPaper00061340
- lgc-41 (Ligand-Gated ion Channel): WBPaper00064696 | enriched, WBPaper00061340
- lin-41 (Protein lin-41): WBPaper00061922
- mapk-15 (Mitogen-activated protein kinase 15): WBPaper00051560; WBPaper00052965; WBPaper00053550 | enriched, WBPaper00061340
- mdl-1 (Mad-like protein 1): WBPaper00003190
- nhr-67 (Nuclear hormone receptor family member nhr-67): WBPaper00035106 | enriched, WBPaper00061340
- nid-1 (Nidogen): WBPaper00003979
- nmgp-1 (Neuronal Membrane GlycoProtein): WBPaper00062210
- nphp-2 (ANK_REP_REGION domain-containing protein): WBPaper00046152 | enriched, WBPaper00061340
- octr-1 (G-protein coupled receptors family 1 profile domain-containing protein): WBPaper00031303
- osm-6 (Intraflagellar transport protein 52 C-terminal domain-containing protein): WBPaper00002980 | enriched, WBPaper00061340
- pnc-1 (nicotinamidase): WBPaper00045161 | enriched, WBPaper00061340
- ptc-3 (Protein patched homolog 3): WBPaper00037993
- qdpr-1 (Dihydropteridine reductase): WBPaper00046585
- sin-3 (Paired amphipathic helix protein sin-3): WBPaper00029394
- sng-1 (Synaptogyrin homolog 1): WBPaper00039786
- srab-12 (Serpentine Receptor, class AB (class A-like)): WBPaper00024667
- sre-37 (Serpentine receptor class epsilon-37): uncertain, WBPaper00005281
- sulp-2 (STAS domain-containing protein): WBPaper00025075
- tba-9 (Tubulin alpha chain): WBPaper00036195 | enriched, WBPaper00061340
- tbb-4 (Tubulin beta-4 chain): WBPaper00036195 | enriched, WBPaper00061340
- trp-4 (Ion transport domain-containing protein): WBPaper00060815 | enriched, WBPaper00061340
- tsp-17 (Tetraspanin-17): WBPaper00046082
- ttll-11 (Tubulin polyglutamylase ttll-11): WBPaper00053343
- tyra-3 (G-protein coupled receptors family 1 profile domain-containing protein): WBPaper00031303; WBPaper00038234 | enriched, WBPaper00061340
- unc-9 (Innexin;Innexin unc-9): WBPaper00034741
- vem-1 (Protein vem-1): WBPaper00024484
- zfh-2 (Zinc Finger and Homeobox;Zinc finger homeobox protein 4;Zinc finger protein): WBPaper00060123 | enriched, WBPaper00061340

Genes expressed here: WBPaper00060815 (6):
- flp-12 (FMRF-Like Peptide)
- acc-2 (Acetylcholine-gated chloride channel subunit acc-2)
- dop-3 (Dopamine receptor 3)
- arrd-4 (Arrestin C-terminal-like domain-containing protein)
- gpa-18 (G Protein, Alpha subunit)
- acr-5 (Acetylcholine receptor subunit alpha-type acr-5)

Genes expressed here: WBPaper00060123 (15):
ceh-38, ceh-82, nsy-7, ceh-30, ceh-58, ceh-89, ceh-44, ceh-21, ceh-48, ceh-88, ceh-41, ceh-39, ceh-100, vab-3, ceh-74

Genes expressed here: enriched, WBPaper00061340 (274):
acc-3, acr-23, AH9.6, aqp-12, arl-13, arl-3, arrd-23, arrd-8, ast-1, B0222.15, bbs-1, bbs-2, bbs-4, bbs-5, bbs-8, bbs-9, bed-3, C02B10.3, C04A11.1, C05G5.5, C06C3.3, C06E2.1, C08F1.8, C08F8.15, C08G9.1,
C10A4.3, C14A11.5, C18D4.6, C27A2.8, C27D6.1, C31H5.5, C33A12.3, C33A12.4, C35D10.12, C35E7.7, C40H1.8, C43H6.6, C44B11.1, C44B11.6, C45G9.14, C47E8.11, C52A10.3, C54G6.2, cal-2, cal-7, casy-1, ccdc-149, ccep-290, ced-3, cfap-20,
cfh-1, che-11, che-12, che-13, che-3, cka-2, cla-1, clc-31, clc-6, clip-1, cls-1, cnnm-3, col-36, cyp-33C12, D2007.2, daf-10, daf-19, daf-25, del-2, del-3, DH11.5, dyf-1, dyf-11, dyf-13, dyf-18,
dyf-19, dyf-2, dyf-3, dyf-5, dyf-6, dylt-2, E02A10.3, egg-4, egl-21, ehs-1, exp-2, F01E11.3, F09E10.7, F10E7.9, F16B3.3, F16C3.3, F18A11.5, F25B3.2, F35D11.1, F36F2.8, F41E7.9, F44E5.4, F45E1.1, F47G4.5, F48E3.9,
F49C5.7, F49E12.8, F53A2.1, F53G12.4, F54E4.3, F55D12.1, F58H1.5, F58H7.1, F59B10.2, F59F3.6, F59G1.4, famh-161, fbxb-69, fkh-8, fmil-1, gasr-8, gcy-33, glb-20, glr-8, grd-12, H03A11.2, H10D18.5, H11E01.3, hil-7, his-35,
his-58, hot-2, hsp-16.2, hsp-16.41, hsp-16.48, hsp-90, hst-3.2, ift-139, ift-20, ift-74, ift-81, ifta-1, ifta-2, inpp-1, ins-6, inx-1, jbts-14, jkk-1, K01A2.10, K07C11.10, K07F5.8, K08F8.7, K10C2.2, K11H12.7, kcnl-2,
klp-13, lgc-20, lgc-30, lgc-33, lgc-47, lgc-53, lgc-56, lhpp-1, lntl-1, lron-3, M110.8, madd-4, madf-5, mct-4, mfb-1, mgl-1, mkk-4, mks-1, mks-2, mks-3, mks-5, mks-6, mksr-1, mksr-2, msi-1,
nhr-15, nhr-183, nlp-1, nlp-55, nlp-71, nlr-1, nphp-1, nphp-4, npr-12, nrx-1, nssp-30, nssp-38, nssp-60, nssp-79, osm-1, osm-12, osm-5, osta-1, pct-1, pitr-4, pll-1, prp-6, ptl-1, R01H2.7, R01H2.8,
R05D7.3, R07A4.2, R07E5.17, R10E12.2, R11G1.1, rab-28, ref-2, rfip-1, rgs-6, ric-4, rom-2, rpi-2, sad-1, set-11, shw-1, srh-277, sri-47, srx-45, sto-2, syd-1, T02E1.8, T02G5.3, T03G11.10, T08G11.3, T10B5.4,
T14B4.8, T19C3.3, T19D12.6, T23C6.4, talp-3, tbc-7, tbcb-1, tctn-1, tent-5, tmem-107, tmem-138, tmem-17, tmem-218, tmem-231, tpan-1, tppp-1, twk-3, twnk-1, ugt-50, unc-129, unc-41, unc-43, unc-75, W07G4.5, W10G6.6,
wdr-31, wdr-60, wwp-1, xbx-1, xbx-4, Y102A11A.9, Y17D7B.10, Y17G7B.22, Y38H6C.8, Y47G6A.32, Y53G8AM.4, Y67A10A.7, Y71H2AM.25, Y73F8A.5, Y97E10AL.1, ZC13.2, ZC132.11, zchc-1A, ZK682.7, ZK721.3, ZK757.2, ZK813.5, ZK867.2, znf-474
